Organism: Rattus norvegicus
Source: miEAA, KEGG mature

microRNAs (28):
- rno-miR-9a-5p
- rno-miR-146a-5p
- rno-miR-181c-5p
- rno-miR-29a-3p
- rno-miR-212-3p
- rno-miR-338-3p
- rno-miR-107-3p
- rno-miR-24-3p
- rno-let-7i-5p
- rno-miR-103-3p
- rno-miR-27a-5p
- rno-miR-27a-3p
- rno-miR-30a-5p
- rno-miR-199a-5p
- rno-miR-384-5p
- rno-miR-203a-3p
- rno-miR-182
- rno-miR-222-3p
- rno-miR-132-3p
- rno-miR-27b-3p
- rno-miR-221-3p
- rno-miR-350
- rno-miR-19b-3p
- rno-miR-101b-3p
- rno-miR-124-3p
- rno-miR-30c-1-3p
- rno-miR-21-5p
- rno-miR-139-5p

microRNA set: Non-alcoholic fatty liver disease
